MLLT1
Homo sapiens, Harmonizome dataset Pathway Commons Protein-Protein Interactions

myeloid/lymphoid or mixed-lineage leukemia (trithorax homolog, Drosophila); translocated to, 1.  (NCBI Entrez Gene Database, 4298)

Link: http://www.ncbi.nlm.nih.gov/gene/4298
Set type: interacting protein
Association: protein-protein associations from low-throughput or high-throughput protein-protein interaction data
Measurement: association by data aggregation

Genes (374):
ELL3, DOK2, MLLT6, BCLAF1, LSM14A, EPS15L1, NRIP1, PDE4A, PELP1, SPEG, HIPK1, TBKBP1, PKMYT1, TRAP1, MED17, RPL7, CHD1, RRP1, STAU1, HRNR, LIMA1, RPS6KA2, TNFRSF14, FTSJ3, PRKD2,
WDR18, AFF4, PRKAA1, MELK, EIF3J, ESR1, KIT, TSLIG3A, ACVR1, AHRR, TTC21B, NKRF, WNK4, DYRK1A, SRC, ACOX3, CDK1, AAK1, PRKCQ, ZFR, PLK4, CSNK1E, SEC16A, CDK5, EIF2A,
CCNT2, DDR1, PDHA1, GAPVD1, BAIAP2L1, PKN1, SURF6, BRD3, AIP, ZC3HAV1, CNTRL, GSK3A, NEFH, JAK2, EAF1, FKBP5, DOT1L, MAPK6, MAPK9, GTF3C5, ATP5F1A, KANK2, MAP3K3, MAP2K2, CCNT1,
ATP5F1C, CAMK2G, ATP5F1B, PURB, PKN3, MIDEAS, FGFR4, DDX50, RPL7A, RBM28, WDR5, MAPK3, RPS25, AHCYL1, PAK4, ZSWIM9, RPS6KA3, NEK9, CDC37, FBN2, CSNK2B, RPS11, LIMK1, ARAF, GTF3C4,
TNK2, BTK, HSP90AA1, MED1, FGFR1, CSK, RFXAP, SRRM2, RIPK2, ATAD3B, PTPN23, AFF1, SPOUT1, TTN, MRPS15, RFC2, UBE2O, CGN, TAOK1, RBM10, CDK9, RPLP0, EPHB2, SMN2, TGFBR1,
C2CD5, AFF3, SHC1, SIK3, RPL10A, WEE1, ACTL6A, ACACA, PRKAB2, FMR1, SMARCC1, RPS3, BCOR, AURKA, RBM14, KMT2A, PPM1G, H2BC12L, UBA52, TMX1, ANAPC7, MYH7B, CAMK2D, BAZ1A, MEPCE,
MKI67, ARID1A, RRP1B, YES1, DCTPP1, HEXIM1, PRKCB, ARID1B, MYH7, PURA, STK16, CDK15, NOLC1, PTPN18, RPS4X, CDC73, MAP3K4, RPL18A, LAMB1, RPS9, ALDOA, SACK1A, LAS1L, MLLT3, RPL23,
TESK2, PTK2B, RIMS2, ELL2, POLR1E, CSE1L, BRD4, SSB, NLK, GCC2, INPPL1, VPS41, MRPS22, ABL2, CAMK2B, MYH14, UBN1, MLLT10, NEK11, CSNK1A1, SENP3, GSK3B, ZC3H18, ADCK1, RPS26,
MED26, CDK12, GTF3C3, SMARCA5, MAPK14, SMARCD1, PRKCD, NCK2, POLR2A, H1-5, FBXO3, SIK2, HNRNPH2, MED4, GTF3C2, AP2M1, RFX5, CAMKK2, AZI2, STIP1, MYH13, POM121, MTOR, EPHB4, COQ8A,
EFTUD2, TUBA1B, MARK4, PRKDC, ANXA2, TEC, COIL, BMPR1A, FYN, MAP4K5, TANK, MYH4, CSNK2A2, AHCYL2, EPHB1, HSP90AB1, LYN, MAP3K2, HCK, DBN1, MYBBP1A, SMARCB1, PTK2, MARK3, CDK7,
ACSM2B, RRP12, MAP4K2, PRKAB1, LACTB, ACTN4, SPTBN2, CSNK2A1, NEBL, RPS6KA1, RPS17, CAD, JAK1, ATF2, STK31, ACVR2B, ULK3, SEMG2, ANAPC5, DOK6, CBX8, HEXIM2, LARP7, ALPK3, AKAP8,
RPS13, VMAC, TNIK, FXR2, MNAT1, LIMK2, PIP4K2C, RPL17, LRRC59, HNRNPH3, PAF1, AURKB, DCAF16, RPL36AL, HSPA8, CWC15, ZNF638, ADAM28, UBC, RPS16, NAT10, BRAF, RPS27L, ESR2, PDPK1,
ZFP91, MYL6, CSNK1D, PIP, GNL3, TMEM94, MAP3K11, MYO1C, SMARCC2, H4C6, HNRNPCL1, USP11, EAF2, BMP2K, PPRC1, GFPT1, NCOA3, MYO1D, DOK1, RFC1, ZNF579, NQO2, GAK, TRRAP, MYLK2,
HSPA1B, SHROOM3, ELL, NTRK1, EXOSC10, CCNH, CSNK1G3, H3-4, SMARCD2, TAOK3, TBK1, ANP32A, SIRT1, SYK, EIF2AK1, DCK, EXOSC4, ADK, UBR3, RPS18, NOP56, RPL29, TNK1, GSN, CLK1,
MARK2, TYK2, ZNF512B, ACTB, PKP3, MAPK1, AP2B1, G3BP1, CPT1A, PTCD3, ACVR1B, EIF2AK4, CDK2, SLK, AP2A1, FRYL, RFC4, LEFTY2, PRKCA, PSMD12, GRAMD1A, SKP1, PWP1, FER
